Organism: Canis lupus familiaris
Source: Gene Ontology annotations
Aspect: biological process
Further genes annotated only to more specific terms: 391
Evidence codes: IBA biological aspect of ancestor; IEA electronic annotation

Genes annotated directly (2):
- SELE (selectin E): involved in, IBA
- SELL (selectin L): involved in, IBA

Genes annotated directly: involved in, IEA (16):
CITED1, COL3A1, CXCL16, IKBKE, IL12RB2, IL6R, ITIH4, LIFR, MAPKAPK3, NFKBIZ, OSMR, PML, SRF, TIMP4, TMEM102, TRAF3IP2

Genes annotated directly: involved in, IBA; IEA (7):
LOC102154527, REL, RELA, RELB, TIMP1, TIMP2, TIMP3

GO term: response to cytokine
Any process that results in a change in state or activity of a cell or an organism (in terms of movement, secretion, enzyme production, gene expression, etc.) as a result of a cytokine stimulus.
Identifier: GO:0034097
Synonyms: response to cytokine stimulus
Parent terms: is a response to peptide
Child terms with annotated genes: response to type I interferon (41); response to type II interferon (48); response to type III interferon (2); response to tumor necrosis factor (73); response to interferon-alpha (17); response to interferon-beta (29); response to interleukin-13 (7); response to macrophage colony-stimulating factor (5); response to interleukin-3 (4); response to erythropoietin (5); response to stem cell factor (2); response to interleukin-1 (35); response to interleukin-2 (9); response to interleukin-4 (12); response to interleukin-12 (7); response to interleukin-15 (9); response to interleukin-18 (4); response to interleukin-6 (17); response to interleukin-9 (8); response to interleukin-11 (2); cellular response to cytokine stimulus (376); response to granulocyte macrophage colony-stimulating factor (6); response to interleukin-17 (15); response to interleukin-8 (4); response to interleukin-7 (5); response to leukemia inhibitory factor (8); response to chemokine (69)
